# HIF1ALPHA 2X DOWN

Organism: Homo sapiens
Source: SignatureDB (Staudt laboratory)

Genes (40):
- AMDHD2
- BRCA1
- RITA1
- CCNE2
- CCNF
- CDC6
- CHAF1A
- DDX11
- DGCR11
- DLEU2
- ELK1
- ELOVL6
- EMG1
- ERCC6L
- EXO1
- FBXO5
- GINS1
- GINS2
- H3C4
- LRP8
- MCM10
- MCM2
- MCM4
- MCM5
- MLLT10
- MRTO4
- NUP98
- PBK
- POLR3K
- PPARD
- PRMT7
- RGS4
- RRM2
- SKP2
- SLC19A1
- SLCO4A1
- TIPIN
- TSFM
- TSR1
- TTLL4
